Organism: Homo sapiens
Source: DisGeNET, all sources
Class: Finding

Score 0.1 to 0.3 (19):
- ARSB (arylsulfatase B)
- BGN (biglycan)
- CREBBP (CREB binding lysine acetyltransferase)
- EP300 (EP300 lysine acetyltransferase)
- GPC4 (glypican 4)
- FLNA (filamin A)
- GPC3 (glypican 3)
- GLB1 (galactosidase beta 1)
- GPX4 (glutathione peroxidase 4)
- IDUA (alpha-L-iduronidase)
- IHH (Indian hedgehog signaling molecule)
- MMP13 (matrix metallopeptidase 13)
- DDR2 (discoidin domain receptor tyrosine kinase 2)
- TRIP11 (thyroid hormone receptor interactor 11)
- RAB23 (RAB23, member RAS oncogene family)
- VPS33A (VPS33A core subunit of CORVET and HOPS complexes)
- GNPTAB (N-acetylglucosamine-1-phosphate transferase subunits alpha and beta)
- GNPTG (N-acetylglucosamine-1-phosphate transferase subunit gamma)
- B3GALT6 (beta-1,3-galactosyltransferase 6)

Disease: Flared iliac wings
UMLS: C1865841
